Organism: Homo sapiens
Source: miEAA, miRTarBase mature

microRNAs (24):
hsa-miR-1225-3p, hsa-miR-1343-5p, hsa-miR-154-5p, hsa-miR-21-5p, hsa-miR-26b-5p, hsa-miR-3150a-3p, hsa-miR-3175, hsa-miR-320e, hsa-miR-328-5p, hsa-miR-377-3p, hsa-miR-3943, hsa-miR-4313, hsa-miR-4667-5p, hsa-miR-4700-5p, hsa-miR-4731-5p, hsa-miR-4787-5p, hsa-miR-6731-5p, hsa-miR-6763-5p, hsa-miR-6795-3p, hsa-miR-6825-5p, hsa-miR-6885-5p, hsa-miR-8085, hsa-miR-8089, hsa-miR-939-5p

microRNA set: PER3
